holo-[acyl-carrier-protein] synthase activity
Homo sapiens, Gene Ontology annotations

Catalysis of the reaction: CoA + substrate-serine = adenosine 3',5'-bisphosphate + substrate-serine-4'-phosphopantetheine. The transfer of the 4'-phosphopantetheine (Ppant) co-factor from coenzyme A to the hydroxyl side chain of the serine residue of acyl- or peptidyl-carrier protein (ACP or PCP) to convert them from the apo to the holo form.

Identifier: GO:0008897
Synonyms: 4'-phosphopantetheinyltransferase activity; alpha-aminoadipate reductase phosphopantetheinyl transferase activity; phosphopantetheinyltransferase activity
Parent terms: is a phosphotransferase activity, for other substituted phosphate groups
Aspect: molecular function
Evidence codes: IBA biological aspect of ancestor; IDA direct assay; IEA electronic annotation; TAS traceable author statement

Genes annotated directly (1):
- AASDHPPT (aminoadipate-semialdehyde dehydrogenase-phosphopantetheinyl transferase): enables, IDA PMID:12815048; IDA PMID:18022563; IDA (has input ALDH1L1; causally upstream of formyltetrahydrofolate dehydrogenase activity) PMID:19933275; IDA (has input ALDH1L2) PMID:21238436; 3 more
